Regulator: CREB5 (cAMP responsive element binding protein 5)
Organism: Homo sapiens
Source: RegNetwork

Targets (23):
MX1 AQP2 MAPKAPK3 CREBBP LGALS3BP RASGRP3 DGKG PRKACG PRKACB TGFBR3 ATF2 JUN PRKACA EP300 PRKX STAT1 TNFRSF11B ATP6V0E1 CFB GSK3B LY96 CREB5 RDX
